# FRAT2

Organism: Homo sapiens
Source: miEAA, miRTarBase mature

microRNAs (36):
- hsa-miR-125b-5p
- hsa-miR-1260b
- hsa-miR-1297
- hsa-miR-1305
- hsa-miR-142-5p
- hsa-miR-148b-5p
- hsa-miR-150-5p
- hsa-miR-1915-3p
- hsa-miR-2116-3p
- hsa-miR-22-3p
- hsa-miR-26a-5p
- hsa-miR-26b-5p
- hsa-miR-29c-3p
- hsa-miR-3168
- hsa-miR-320a-3p
- hsa-miR-340-5p
- hsa-miR-4465
- hsa-miR-4713-5p
- hsa-miR-4726-3p
- hsa-miR-4733-5p
- hsa-miR-4769-3p
- hsa-miR-498-5p
- hsa-miR-532-3p
- hsa-miR-5584-3p
- hsa-miR-5590-3p
- hsa-miR-5590-5p
- hsa-miR-562
- hsa-miR-5697
- hsa-miR-615-3p
- hsa-miR-629-3p
- hsa-miR-6764-5p
- hsa-miR-6817-5p
- hsa-miR-6840-3p
- hsa-miR-6867-3p
- hsa-miR-6874-3p
- hsa-miR-92a-3p
